gel phase of basement membrane
Canis lupus familiaris, Gene Ontology annotations

Gel formed of proteglycans filling the basement membrane ECM space.

Identifier: GO:0140148
Parent terms: is a external encapsulating structure; part of basement membrane
Aspect: cellular component
Evidence codes: IEA electronic annotation

Genes annotated directly (3):
- AGRN (agrin): located in, IEA
- LAMA1 (laminin subunit alpha 1): located in, IEA
- HSPG2 (heparan sulfate proteoglycan 2): located in, IEA
